glutathione transmembrane transport
Candidozyma auris, Gene Ontology annotations

A process in which glutathione is transported across a membrane.

Identifier: GO:0034775
Synonyms: glutathione membrane transport; transmembrane glutathione transport
Parent terms: is a glutathione transport; is a tripeptide transmembrane transport
Child terms with annotated genes: glutathione transmembrane import into vacuole (1); glutathione import across plasma membrane (1)
Aspect: biological process
Evidence codes: IEA electronic annotation

Genes annotated directly (1):
- B9J08_004066: acts upstream of or within, IEA

Further genes annotated to more specific terms (1):
B9J08_002146
